resistance to chemicals: decreased (carboplatin)
Saccharomyces cerevisiae S288C, Saccharomyces Genome Database phenotype annotations

Parent terms: is a resistance to chemicals: decreased

Genes whose perturbation gives this phenotype (26):
- AFT1 (DNA-binding transcription factor AFT1): null, homozygous diploid, competitive growth, growth for 5 generations PMID:16121259
- AGC1 (citrin): null, classical genetics PMID:26692264
- AQY1 (Aqy1p): null, classical genetics PMID:26692264
- ATG45 (Atg45p): null, classical genetics PMID:26692264
- CIN2 (GTPase-activating protein CIN2): null, classical genetics PMID:26692264
- DFP1 (DUP240 family protein): null, classical genetics PMID:26692264
- EAF3 (Eaf3p): null, classical genetics PMID:26692264
- HSP150 (heat shock protein HSP150): null, classical genetics PMID:26692264
- KTD1 (DUP240 family protein): null, classical genetics PMID:26692264
- MUS81 (Mus81p): null, classical genetics PMID:26692264
- PHO86 (Pho86p): null, homozygous diploid, competitive growth, growth for 5 generations PMID:16121259
- PHO90 (SPX domain-containing inorganic phosphate transporter): null, classical genetics PMID:26692264
- RAD18 (E3 ubiquitin-protein ligase RAD18): null, homozygous diploid, competitive growth, growth for 5 generations PMID:16121259
- RAD5 (DNA helicase RAD5): null, homozygous diploid, competitive growth, growth for 5 generations PMID:16121259
- RAD54 (DNA-dependent ATPase RAD54): null, homozygous diploid, competitive growth, growth for 5 generations PMID:16121259
- RAD57 (putative DNA-dependent ATPase RAD57): null, homozygous diploid, competitive growth, growth for 5 generations PMID:16121259
- RIM101 (alkaline-responsive transcriptional regulator RIM101): null, classical genetics PMID:26692264
- TOD6 (Tod6p): null, classical genetics PMID:26692264
- TRM7 (tRNA methyltransferase TRM7): null, classical genetics PMID:26692264
- VPS21 (Rab family GTPase VPS21): null, classical genetics PMID:26692264
- YBL053W: null, classical genetics PMID:26692264
- YBL055C (3'-5'-exodeoxyribonuclease): null, classical genetics PMID:26692264
- YIL055C (uncharacterized protein): null, classical genetics PMID:26692264
- YKR073C (uncharacterized protein): null, classical genetics PMID:26692264
- YLR232W: null, classical genetics PMID:26692264
- YPK1 (serine/threonine protein kinase YPK1): null, homozygous diploid, competitive growth, growth for 5 generations PMID:16121259
